GO term: positive regulation of MAP kinase activity
Species: Mus musculus
Database: Gene Ontology annotations
Description: Any process that activates or increases the frequency, rate or extent of MAP kinase activity.
Identifier: GO:0043406
Synonyms: positive regulation of mitogen activated protein kinase activity; positive regulation of mitogen-activated protein kinase activity; up regulation of MAPK activity; up-regulation of MAPK activity; upregulation of MAPK activity
Parent terms: is a regulation of MAP kinase activity; is a positive regulation of MAPK cascade; is a positive regulation of protein serine/threonine kinase activity
Child terms with annotated genes: positive regulation of JUN kinase activity (34)
Aspect: biological process
Evidence codes: IDA direct assay; IGI genetic interaction; IMP mutant phenotype; ISO sequence orthology; ISS sequence or structural similarity

Genes annotated directly (21):
- Ajuba (ajuba LIM protein): acts upstream of or within, IDA PMID:10330178
- Ceacam1 (CEA cell adhesion molecule 1): acts upstream of or within, ISO PMID:11994468
- Cripto (cripto, EGF-CFC family member): acts upstream of or within, ISO PMID:9013573
- Ezh2 (enhancer of zeste 2 polycomb repressive complex 2 subunit): involved in, ISS; ISO
- Fcer1a (Fc receptor, IgE, high affinity I, alpha polypeptide): acts upstream of or within, IDA (occurs in mast cell) PMID:9000133
- Gab1 (growth factor receptor bound protein 2-associated protein 1): acts upstream of or within, IMP (has input Mapk8) PMID:12808090
- Gpr39 (G protein-coupled receptor 39): acts upstream of or within, IMP (has input Mapk1; has input Mapk3) PMID:26375174
- Ighe (Immunoglobulin heavy constant epsilon): acts upstream of or within, IDA (occurs in mast cell) PMID:9000133
- Kit (Kit proto-oncogene receptor tyrosine kinase): acts upstream of or within, IGI with Kitl (positively regulates MAP kinase activity) PMID:10620616; IGI with Nf1 (positively regulates MAP kinase activity) PMID:10620616
- Kitl (kit ligand): acts upstream of or within, IGI with Kit (positively regulates MAP kinase activity) PMID:10620616; IGI with Nf1 (positively regulates MAP kinase activity) PMID:10620616
- Maged1 (MAGE family member D1): involved in, IMP PMID:19268530
- Map2k6 (mitogen-activated protein kinase kinase 6): acts upstream of or within, IDA PMID:14744933
- Nox4 (NADPH oxidase 4): involved in, IMP PMID:17942966
- P2rx7 (purinergic receptor P2X, ligand-gated ion channel, 7): acts upstream of or within, IMP (occurs in hippocampus; has input Mapk14) PMID:17306762
- Pdcd10 (programmed cell death 10): involved in, ISS; ISO
- Pdgfb (platelet derived growth factor subunit B): involved in, ISS; ISO
- Pdgfrb (platelet derived growth factor receptor, beta polypeptide): involved in, IDA PMID:17942966
- Pik3r5 (phosphoinositide-3-kinase regulatory subunit 5): involved in, ISS
- Pik3r6 (phosphoinositide-3-kinase regulatory subunit 6): involved in, IDA PMID:19906996
- Psen1 (presenilin 1): acts upstream of or within, IMP PMID:15896720
- Ptprc (protein tyrosine phosphatase receptor type C): acts upstream of or within, IMP (occurs in B cell) PMID:9254656

Genes annotated directly: involved in, ISO (22):
- Ilk (integrin linked kinase)
- Rasgrp1 (RAS guanyl releasing protein 1)
- Src (src proto-oncogene, non-receptor tyrosine kinase)
- Csk (c-src tyrosine kinase)
- Htr2a (5-hydroxytryptamine (serotonin) receptor 2A)
- Kras (Kras proto-oncogene, GTPase)
- Fgfr1 (fibroblast growth factor receptor 1)
- Akap13 (A kinase anchor protein 13)
- Iqgap1 (IQ motif containing GTPase activating protein 1)
- Nek10 (NIMA (never in mitosis gene a)- related kinase 10)
- Mst1r (macrophage stimulating 1 receptor (c-met-related tyrosine kinase))
- Fgf18 (fibroblast growth factor 18)
- Flt1 (FMS-like tyrosine kinase 1)
- Tnf (tumor necrosis factor)
- Tab1 (TGF-beta activated kinase 1/MAP3K7 binding protein 1)
- Fgf1 (fibroblast growth factor 1)
- Fgf2 (fibroblast growth factor 2)
- Map3k1 (mitogen-activated protein kinase kinase kinase 1)
- Erbb2 (erb-b2 receptor tyrosine kinase 2)
- Prkcd (protein kinase C, delta)
- Tpd52l1 (tumor protein D52-like 1)
- Pik3cg (phosphatidylinositol-4,5-bisphosphate 3-kinase catalytic subunit gamma)

Further genes annotated to more specific terms (30):
- Map3k10 (mitogen-activated protein kinase kinase kinase 10)
- Taok3 (TAO kinase 3)
- Map3k11 (mitogen-activated protein kinase kinase kinase 11)
- Map4k2 (mitogen-activated protein kinase kinase kinase kinase 2)
- Fzd4 (frizzled class receptor 4)
- Zeb2 (zinc finger E-box binding homeobox 2)
- Arhgef5 (Rho guanine nucleotide exchange factor 5)
- Axin1 (axin 1)
- Ager (advanced glycosylation end product-specific receptor)
- Map3k4 (mitogen-activated protein kinase kinase kinase 4)
- Magi3 (membrane associated guanylate kinase, WW and PDZ domain containing 3)
- Vangl2 (VANGL planar cell polarity 2)
- Mapk8ip3 (mitogen-activated protein kinase 8 interacting protein 3)
- Tlr6 (toll-like receptor 6)
- Ptk2b (PTK2 protein tyrosine kinase 2 beta)
- Il1rn (interleukin 1 receptor antagonist)
- Sash1 (SAM and SH3 domain containing 1)
- Tiam1 (T cell lymphoma invasion and metastasis 1)
- Traf2 (TNF receptor-associated factor 2)
- Syk (spleen tyrosine kinase)
- Wnt5a (WNT family member 5A)
- Tirap (toll-interleukin 1 receptor (TIR) domain-containing adaptor protein)
- Fgd4 (FYVE, RhoGEF and PH domain containing 4)
- Il1b (interleukin 1 beta)
- Fgd2 (FYVE, RhoGEF and PH domain containing 2)
- Map3k7 (mitogen-activated protein kinase kinase kinase 7)
- Fzd8 (frizzled class receptor 8)
- Fzd5 (frizzled class receptor 5)
- Ror2 (receptor tyrosine kinase-like orphan receptor 2)
- Map3k5 (mitogen-activated protein kinase kinase kinase 5)
